Organism: Caenorhabditis elegans
Source: Gene Ontology annotations
Aspect: biological process
Evidence codes: IBA biological aspect of ancestor; IEA electronic annotation; IMP mutant phenotype

Genes annotated directly (7):
- snpn-1 (SNAPIN protein homolog): involved in, IBA
- vha-1 (V-type proton ATPase 16 kDa proteolipid subunit c 1): involved in, IMP PMID:29168500; IEA
- vha-13 (V-type proton ATPase catalytic subunit A): involved in, IMP PMID:29168500
- vha-15 (putative V-type proton ATPase subunit H 2): involved in, IBA
- vha-18 (putative V-type proton ATPase subunit H 1): involved in, IBA
- vha-2 (V-type proton ATPase 16 kDa proteolipid subunit c 3): involved in, IMP PMID:29168500; IEA
- vha-9 (putative V-type proton ATPase subunit F): involved in, IMP PMID:29168500

GO term: lysosomal lumen acidification
Any process that reduces the pH of the lysosomal lumen, corresponding to an increase in hydrogen ion concentration.
Identifier: GO:0007042
Synonyms: lysosome pH reduction
Parent terms: is a vacuolar acidification
